Organism: Homo sapiens
Source: Enrichr library BioPlex 2017
Set type: proteins that physically interact with the named protein or belong to its complex
Resource: http://bioplex.hms.harvard.edu/

Genes (18):
- TSKS (testis specific serine kinase substrate)
- TMEM171 (transmembrane protein 171)
- ODAD3 (outer dynein arm docking complex subunit 3)
- CEP170 (centrosomal protein 170)
- DTNBP1 (dystrobrevin binding protein 1)
- TCP10L (t-complex 10 like)
- TEX35 (testis expressed 35)
- SYBU (syntabulin)
- IKBIP (IKBKB interacting protein)
- TRIML2 (tripartite motif family like 2)
- BORCS6 (BLOC-1 related complex subunit 6)
- TRAK2 (trafficking kinesin protein 2)
- KLC1 (kinesin light chain 1)
- SCOC (short coiled-coil protein)
- TRIM69 (tripartite motif containing 69)
- BCAS4 (breast carcinoma amplified sequence 4)
- EXOC1 (exocyst complex component 1)
- COG6 (component of oligomeric golgi complex 6)

Gene set: SNAPIN
